Set: Hypopigmentation disorder
Species: Homo sapiens
Database: Enrichr library DisGeNET
Set type: genes associated with a disease
Resource: https://www.disgenet.org

Genes (72):
- PRF1 (perforin 1)
- SOX10 (SRY-box transcription factor 10)
- LINC00328 (long independently transcribed non-coding RNA 328)
- BLOC1S6 (biogenesis of lysosomal organelles complex 1 subunit 6)
- ZEB2 (zinc finger E-box binding homeobox 2)
- CBS (cystathionine beta-synthase)
- UROS (uroporphyrinogen III synthase)
- HSPA4 (heat shock protein family A (Hsp70) member 4)
- HSPA1B (heat shock protein family A (Hsp70) member 1B)
- HTR1A (5-hydroxytryptamine receptor 1A)
- SLC17A5 (solute carrier family 17 member 5)
- IL17D (interleukin 17D)
- WDR73 (WD repeat domain 73)
- GPR143 (G protein-coupled receptor 143)
- RAB27A (RAB27A, member RAS oncogene family)
- LYST (lysosomal trafficking regulator)
- MLANA (melan-A)
- UBE3A (ubiquitin protein ligase E3A)
- CITED1 (Cbp/p300 interacting transactivator with ED-rich tail 1)
- PCSK1 (proprotein convertase subtilisin/kexin type 1)
- EPG5 (ectopic P-granules 5 autophagy tethering factor)
- KIT (KIT proto-oncogene, receptor tyrosine kinase)
- IL17A (interleukin 17A)
- TYR (tyrosinase)
- PMEL (premelanosome protein)
- NIF3L1 (NGG1 interacting factor 3 like 1)
- XPC (XPC complex subunit, DNA damage recognition and repair factor)
- RANBP2 (RAN binding protein 2)
- KRAS (KRas proto-oncogene, GTPase)
- OCA2 (OCA2 melanosomal transmembrane protein)
- HPS1 (HPS1 biogenesis of lysosomal organelles complex 3 subunit 1)
- AP3B1 (adaptor related protein complex 3 subunit beta 1)
- SNAI2 (snail family transcriptional repressor 2)
- RTL1 (retrotransposon Gag like 1)
- GCH1 (GTP cyclohydrolase 1)
- SLC45A2 (solute carrier family 45 member 2)
- ISG20 (interferon stimulated exonuclease gene 20)
- HPS5 (HPS5 biogenesis of lysosomal organelles complex 2 subunit 2)
- TYRP1 (tyrosinase related protein 1)
- POMC (proopiomelanocortin)
- IL2RA (interleukin 2 receptor subunit alpha)
- DCT (dopachrome tautomerase)
- KITLG (KIT ligand)
- PAH (phenylalanine hydroxylase)
- MC1R (melanocortin 1 receptor)
- FCER1G (Fc epsilon receptor Ig)
- DBH (dopamine beta-hydroxylase)
- MLPH (melanophilin)
- TRP-AGG2-6 (tRNA-Pro (anticodon AGG) 2-6)
- FOXO3 (forkhead box O3)
- DCPS (decapping enzyme, scavenger)
- CTNS (cystinosin, lysosomal cystine transporter)
- NRAS (NRAS proto-oncogene, GTPase)
- SEPTIN4
- POFUT1 (protein O-fucosyltransferase 1)
- GLI3 (GLI family zinc finger 3)
- CAT (catalase)
- HRAS (HRas proto-oncogene, GTPase)
- ATP7A (ATPase copper transporting alpha)
- FSCN1 (fascin actin-bundling protein 1)
- MYO5A (myosin VA)
- HSPA1A (heat shock protein family A (Hsp70) member 1A)
- UNC13D (unc-13 homolog D)
- RPE (ribulose-5-phosphate-3-epimerase)
- FTL (ferritin light chain)
- IL22 (interleukin 22)
- MITF (melanocyte inducing transcription factor)
- POLH (DNA polymerase eta)
- RAB38 (RAB38, member RAS oncogene family)
- HPS3 (HPS3 biogenesis of lysosomal organelles complex 2 subunit 1)
- LAMTOR2 (late endosomal/lysosomal adaptor, MAPK and MTOR activator 2)
- ZNF592 (zinc finger protein 592)
